# type 2 angiotensin receptor binding

Organism: Rattus norvegicus
Source: Gene Ontology annotations
Aspect: molecular function
Evidence codes: IPI physical interaction; ISO sequence orthology

Binding to a type 2 angiotensin receptor.

Genes annotated directly (2):
- Agt (angiotensinogen): enables, ISO
- Zbtb16 (zinc finger and BTB domain containing 16): enables, IPI with Agtr2 PMID:14657020

Identifier: GO:0031703
Synonyms: AT2 receptor binding
Parent terms: is a angiotensin receptor binding
